Organism: Arabidopsis thaliana
Source: miEAA, GO Annotations indirect mature

microRNAs (1):
- ath-miR163

microRNA set: methylation (GO:0032259)
